# MP_INCREASED_TROPHECTODERM_APOPTOSIS

Organism: Mus musculus
Source: MSigDB 2026.2.Mm, Mammalian Phenotype Ontology

increase in the number of trophectoderm cells undergoing programmed cell death

Members (5):
- Cdx2 (caudal type homeobox 2)
- Cdh1 (cadherin 1)
- Smarca5 (SNF2 related chromatin remodeling ATPase 5)
- Usp17lc (ubiquitin specific peptidase 17-like C)
- Smarcb1 (SWI/SNF related BAF chromatin remodeling complex subunit B1)

Exact source: MP:0012119
